# Granulocyte, Lung, Non-small Cell Lung Cancer

Organism: Homo sapiens
Source: CellMarker 2.0
Tissue: Lung
Condition: Non-small Cell Lung Cancer

Marker genes (2):
- CEACAM8 (CEA cell adhesion molecule 8): experiment (PMID 34804043)
- ITGAM (integrin subunit alpha M): reported as CD11B; experiment (PMID 34804043)

Cell Ontology: CL:0000094
Papers: Single-Cell RNA Sequencing Reveals the Heterogeneity of Tumor-Associated Macrophage in Non-Small Cell Lung Cancer and Differences Between Sexes. Frontiers in immunology 2021 (PMID 34804043)
